Disease: chronic ulcer of skin
Species: Drosophila melanogaster
Database: Alliance of Genome Resources disease annotations
Description: An ULCER of the skin and underlying tissues.
Identifier: DOID:8549
Synonyms: callous ulcer; indolent ulcer; skin ulcer; skin ulcers
Parent terms: is a skin disease; is a Ulcer
Child terms with annotated genes: Buruli ulcer disease (1); ulcer of lower limbs (2); decubitus ulcer (2)
Evidence codes: IEA electronic annotation

Associated genes (2):
- Pvf1 (PDGF- and VEGF-related factor 1): marker via orthology, IEA based on Pdgfa (Rno)
- Pvr (PDGF- and VEGF-receptor related): marker via orthology, IEA based on Pdgfra (Rno)

Further genes annotated to more specific terms (4):
btl htl Mvl sima
